Organism: Homo sapiens
Source: Harmonizome dataset DisGeNET Gene-Disease Associations
Set type: disease
Association: gene-disease associations curated from genetic association studies
Measurement: genetic association by data aggregation from genome-wide association and other genetic association studies

Genes (22):
RPE65, CRB1, RBP4, FFAR4, CRX, SPATA7, LCA5, TRPM3, TUB, ABCA4, ELOVL4, ADAMTS18, ITM2B, RCBTB1, IFT140, CFAP410, RDH11, CLTA, PTPRC, GUCY2D, LRAT, RDH12

Set: Retinal Dystrophy
Link: https://www.disgenet.org/browser/0/1/0/C0854723
